Organism: Macaca mulatta
Source: Gene Ontology annotations
Aspect: cellular component
Evidence codes: IEA electronic annotation

Genes annotated directly: located in, IEA (26):
- GJB6
- SPECC1L (sperm antigen with calponin homology and coiled-coil domains 1 like)
- PANX1 (pannexin 1)
- GJA5
- GJD2
- GJA1
- GJA3
- CALB2 (calbindin 2)
- GJA10
- GJC3
- GJB1
- GJA4
- CCN3 (cellular communication network factor 3)
- GJA8
- PANX2 (pannexin 2)
- GJD3
- GJB5
- PANX3 (pannexin 3)
- GJB4
- SGSM3 (small G protein signaling modulator 3)
- GJC1
- TJP1
- GJB3
- GJD4
- GJC2
- GJB2

GO term: gap junction
A cell-cell junction composed of pannexins or innexins and connexins, two different families of channel-forming proteins.
Identifier: GO:0005921
Synonyms: communicating junction; gap junction macula; gap junction plaque; macula communicans; zonula communicans
Parent terms: is a cell-cell junction
Child terms with annotated genes: connexin complex (18)
